Gene list: duox1
Organism: Homo sapiens
Source: Harmonizome dataset GeneRIF Biological Term Annotations
Set type: biological term
Association: gene-biological term associations from literature-supported statements describing functions of genes
Measurement: association by literature curation
dual oxidase 1. The protein encoded by this gene is a glycoprotein and a member of the NADPH oxidase family. The synthesis of thyroid hormone is catalyzed by a protein complex located at the apical membrane of thyroid follicular cells. This complex contains an iodide transporter, thyroperoxidase, and a peroxide generating system that includes proteins encoded by this gene and the similar DUOX2 gene. This protein is known as dual oxidase because it has both a peroxidase homology domain and a gp91phox domain. This protein generates hydrogen peroxide and thereby plays a role in the activity of thyroid peroxidase, lactoperoxidase, and in lactoperoxidase-mediated antimicrobial defense at mucosal surfaces. Two alternatively spliced transcript variants encoding the same protein have been described for this gene. [provided by RefSeq, Jul 2012] (NCBI Entrez Gene Database, 53905)

Genes (12):
IL6, SRC, GPRC6A, EGFR, NOX4, STAT6, ADAM17, PTPN1, NOXA1, DUOX1, MUC5AC, DUOX2
